GO term: ATP metabolic process
Species: Sus scrofa
Database: Gene Ontology annotations
Description: The chemical reactions and pathways involving ATP, adenosine triphosphate, a universally important coenzyme and enzyme regulator.
Identifier: GO:0046034
Synonyms: ATP metabolism
Parent terms: is a nucleoside triphosphate metabolic process; is a purine ribonucleotide metabolic process; is a purine ribonucleoside triphosphate metabolic process
Child terms with annotated genes: glycolytic process (28); ATP biosynthetic process (38); ATP generation from poly-ADP-D-ribose (3)
Aspect: biological process
Evidence codes: IBA biological aspect of ancestor; IEA electronic annotation

Genes annotated directly (1):
- ENPP1 (ectonucleotide pyrophosphatase/phosphodiesterase 1): involved in, IBA; IEA

Genes annotated directly: involved in, IEA (16):
- A0A8W4FN03
- ABCC6 (ATP binding cassette subfamily C member 6)
- AK1 (adenylate kinase 1)
- AK2 (adenylate kinase 2)
- AK5 (adenylate kinase 5)
- ATP1B1 (ATPase Na+/K+ transporting subunit beta 1)
- ATP5F1A (ATP synthase F1 subunit alpha)
- ATP5F1B (ATP synthase F1 subunit beta)
- ATP6V1A (ATPase H+ transporting V1 subunit A)
- ATP6V1B2 (ATPase H+ transporting V1 subunit B2)
- CLPX (caseinolytic mitochondrial matrix peptidase chaperone subunit X)
- CTNS (cystinosin, lysosomal cystine transporter)
- ENPP3 (ectonucleotide pyrophosphatase/phosphodiesterase 3)
- HSPA8 (heat shock protein family A (Hsp70) member 8)
- NT5E (5'-nucleotidase ecto)
- VCP (valosin containing protein)

Further genes annotated to more specific terms (65):
A0A287A2B0, A0A287ANB6, A0A287BMJ3, A0A287BN31, A0A287BQK5, A0A4X1VAU5, A0A8D0RAI5, A0A8W4F7B9, A0A8W4F7J4, A0A8W4FHQ9, A0A8W4FIE7, ADPGK, ALDOA, ALDOB, ALDOC, ATP5F1C, ATP5F1D, ATP5MC1, ATP5MC2, ATP5MC3, ATP5ME, ATP5MG, ATP5PB, ATP5PD, ATP5PF,
ATP5PO, ATP6, ATP8, BPGM, COX11, ENO1, ENO2, ENO3, ENO4, F1SMF9, GAPDH, GAPDHS, GPI, HK1, HK2, HK3, HKDC1, K7GS22, LDHC, LOC100519871, MIMS2, NMNAT1, NUDT2, PARG, PARP1,
PFKFB2, PFKL, PFKM, PFKP, PGAM1, PGAM2, PGK1, PGK2, PKLR, PKM, SLC25A13, STOML2, TGFB1, TPI1, UCP2
